Organism: Arabidopsis thaliana
Source: Gene Ontology annotations
Aspect: molecular function
Evidence codes: IBA biological aspect of ancestor; IDA direct assay; IEA electronic annotation; ISS sequence or structural similarity

Genes annotated directly (4):
- PARP1 (poly(ADP-ribose) polymerase 2): enables, IDA PMID:21519881; IDA PMID:33324653; IEA; ISS; 1 more
- PARP2 (poly(ADP-ribose) polymerase): enables, IDA PMID:33324653; IEA; ISS; IBA
- SRT2 (sirtuin 2): enables, IBA
- AT5G22470 (poly ADP-ribose polymerase 3): enables, IEA; IBA

Genes annotated directly: enables, IEA (6):
RCD1, SRO1, SRO2, SRO3, SRO4, SRO5

GO term: NAD+ poly-ADP-ribosyltransferase activity
Catalysis of the reaction: NAD+ + (ADP-D-ribosyl)(n)-acceptor = nicotinamide + (ADP-D-ribosyl)(n+1)-acceptor.
Identifier: GO:0003950
Synonyms: NAD ADP-ribosyltransferase activity
Parent terms: is a pentosyltransferase activity
